GO term: protein deneddylation
Species: Bos taurus
Database: Gene Ontology annotations
Description: The removal of a ubiquitin-like protein of the NEDD8 type from a protein.
Identifier: GO:0000338
Parent terms: is a protein modification by small protein removal
Aspect: biological process
Evidence codes: IBA biological aspect of ancestor; IEA electronic annotation; ISS sequence or structural similarity

Genes annotated directly (1):
- COPS4 (COP9 signalosome subunit 4): involved in, ISS

Genes annotated directly: involved in, IEA (6):
- COPS3 (COP9 signalosome subunit 3)
- COPS6 (COP9 signalosome subunit 6)
- TOR1A (torsin family 1 member A)
- GPS1 (G protein pathway suppressor 1)
- COPS8 (COP9 signalosome subunit 8)
- COPS7A (COP9 signalosome subunit 7A)

Genes annotated directly: involved in, IBA (4):
A0A3Q1MS79, COPS2, COPS7B, LOC782385
